Set: CEP78
Species: Homo sapiens
Database: Harmonizome dataset Pathway Commons Protein-Protein Interactions
Description: centrosomal protein 78kDa.  (NCBI Entrez Gene Database, 84131)
Link: http://www.ncbi.nlm.nih.gov/gene/84131
Set type: interacting protein
Association: protein-protein associations from low-throughput or high-throughput protein-protein interaction data
Measurement: association by data aggregation

Genes (72):
KRT4, MRPL38, GLG1, TMLHE, EMILIN3, DIP2B, PLEC, INA, MRPS9, SH3BP4, SARS2, NEFM, CDC45, NBR1, CEP250, OSBPL8, PRKCI, MARK2, PASK, HACD3, NIPSNAP1, TMX1, VIM, CDK11A, STK3,
HADHA, NSUN2, KEAP1, RAD54L2, GTF3C3, ANXA1, TWNK, CHEK1, UBC, NDUFS2, TCEAL2, TRMT61B, CDK11B, EPDR1, EPPK1, UBR5, HLA-H, CDC37, LLGL1, GTF3C1, NIPSNAP2, PARS2, NDUFA5, KRT73, ASPH,
AJUBA, MICU2, SAV1, SQSTM1, DCAF1, AURKA, GPC4, CLPB, MICU1, COX11, YME1L1, LAGE3, HADHB, ABHD10, NSUN4, STK4, CTNND1, BLOC1S5, TMEM160, ENPP1, NAP1L4, CRNN
